Organism: Homo sapiens
Source: GenCC gene-disease validity submissions

Genes (1):
- FLCN (folliculin): strong (autosomal dominant, PanelApp Australia) PMID:17124507 PMID:30586397

Disease: Birt-Hogg-Dube syndrome
Identifier: MONDO:0800444
